Organism: Homo sapiens
Source: Enrichr library PheWeb 2019
Set type: genes mapped to variants associated with a trait
Resource: http://pheweb.sph.umich.edu/

Genes (13):
- ARL15 (ARF like GTPase 15)
- DMD (dystrophin)
- FAM181B (family with sequence similarity 181 member B)
- HPS5 (HPS5 biogenesis of lysosomal organelles complex 2 subunit 2)
- HTR4 (5-hydroxytryptamine receptor 4)
- IQCJ-SCHIP1 (IQCJ-SCHIP1 readthrough)
- LONRF1 (LON peptidase N-terminal domain and ring finger 1)
- NRSN1 (neurensin 1)
- OTOR (otoraplin)
- RXYLT1 (ribitol xylosyltransferase 1)
- SRGAP1 (SLIT-ROBO Rho GTPase activating protein 1)
- TMEM243 (transmembrane protein 243)
- WWOX (WW domain containing oxidoreductase)

Gene list: Benign neoplasm of adrenal gland
